# H3K27me3_bronchial epithelial cell_hg19_2

Organism: Homo sapiens
Source: Harmonizome dataset ENCODE Transcription Factor Binding Site Profiles
Set type: transcription factor binding site profile
Association: gene-transcription factor binding site profile associations by binding of transcription factor near transcription start site of gene in cell line
Measurement: transcription factor DNA-binding by ChIP-seq

Genes (2171):
A4GALT, AARD, AATF, ABCA17P, ABCA3, ABCC12, ABCC8, ABCG4, ABHD1, ABHD12B, ABO, ACADL, ACAN, ACHE, ACOXL, ACSBG1, ACSS3, ACTA1, ACTC1, ACTL6B, ACTN2, ACVRL1, ADAM11, ADAM19, ADAM22,
ADAM23, ADAM33, ADAM5, ADAMTS10, ADAMTS12, ADAMTS14, ADAMTS16, ADAMTS2, ADAMTS20, ADAMTS8, ADAMTSL3, ADAP2, ADARB2, ADCY1, ADCY2, ADCY8, ADCYAP1, ADCYAP1R1, ADD2, ADGRA1, ADGRA2, ADGRB3, ADGRD1, ADGRD2, ADGRG2,
ADGRV1, ADORA1, ADORA2A, ADORA2A-AS1, ADRA1A, ADRA2A, ADRA2B, ADRA2C, ADRB1, ADRB3, AFF2, AGAP2, AGAP7P, AHSP, AIF1L, AIPL1, AIRE, AJAP1, AK5, AKAIN1, ALAS1, ALDH1A2, ALDH8A1, ALK, ALKAL1,
ALKAL2, ALOX12B, ALOX15, ALOX5, ALPL, ALX1, ALX3, ALX4, AMER2, AMER3, AMH, AMIGO1, AMN, AMPH, ANK2, ANKRD19P, ANKRD27, ANKRD30BL, ANKRD34B, ANKRD34C, ANKRD36BP2, ANKRD55, ANKRD63, ANKS1B, ANO1,
ANO2, ANO3, ANO5, ANO7, ANOS1, ANPEP, AOC3, APBA1, APC2, APCDD1, APCDD1L, APOC1P1, AQP4, AQP4-AS1, AQP5, AR, ARFIP1, ARHGAP20, ARHGAP44, ARHGAP6, ARHGAP9, ARHGDIG, ARHGEF25, ARHGEF3, ARHGEF40,
ARHGEF7, ARID3C, ARL5C, ARMC3, ARMH4, ARNT2, ARVCF, ARX, ASAP3, ASCL1, ASCL4, ASIC1, ASIC3, ASIC4, ASPNAT, ASRGL1, ASTN1, ASTN2, ASXL3, ATCAY, ATOH1, ATOH8, ATP10A, ATP12A, ATP1A3,
ATP1B2, ATP2A3, ATP2B2, ATP6V1C2, ATP7B, ATP8A2, ATRNL1, ATXN7L2, ATXN8OS, AUTS2, AVP, AVPR1A, AVPR1B, B3GALT5-AS1, B3GAT1, B3GNT6, B4GALNT1, B4GALNT4, BAALC, BAALC-AS2, BAIAP3, BAMBI, BARHL1, BARHL2, BARX1,
BATF3, BCAN, BCL2, BCL6B, BDNF, BEAN1, BEGAIN, BEND4, BEND5, BHLHA9, BHLHE22, BHLHE41, BHMT, BICDL2, BIK, BLMH, BLVRB, BMI1, BMP1, BMP3, BMP4, BMP6, BMP7, BMP8A, BMP8B,
BNC2, BOLL, BPI, BRD3, BRINP1, BRINP2, BRINP3, BRSK1, BRSK2, BSN, BSN-DT, BSND, BSPRY, BSX, BTN1A1, C10orf67, C10orf71, C11orf87, C11orf96, C14orf132, C14orf180, C16orf89, C1orf115, C1orf87, C1orf94,
C1QL1, C1QL2, C1QL3, C1QL4, C1QTNF2, C1QTNF4, C1R, C20orf203, C2CD2L, C2CD4B, C2CD4C, C2orf72, C3orf36, C3orf70, C3orf80, C4BPA, C5orf52, C8orf33, C8orf34, C9orf152, CA10, CA4, CA7, CA8, CABP1,
CABP7, CACNA1A, CACNA1B, CACNA1C, CACNA1D, CACNA1E, CACNA1G, CACNA1H, CACNA2D3, CACNB2, CACNB4, CACNG1, CACNG4, CACNG6, CACNG7, CACTIN-AS1, CADM2, CADM3, CADM4, CADPS, CALB1, CALCA, CALCB, CALCR, CALHM6,
CALY, CAMK1, CAMK1G, CAMK2B, CAMKV, CARMIL2, CASC15, CASR, CATSPERB, CATSPERZ, CBLN1, CBLN2, CBLN4, CBS, CBX4, CBX7, CBX8, CCDC110, CCDC136, CCDC140, CCDC177, CCDC178, CCDC180, CCDC183, CCDC184,
CCDC185, CCDC42, CCDC63, CCDC85A, CCK, CCKAR, CCKBR, CCR2, CD200, CD300A, CD34, CD37, CD38, CD3G, CD48, CD7, CD70, CD83, CD8B, CDH13, CDH2, CDH22, CDH23, CDH7, CDH8,
CDHR1, CDK15, CDK5R2, CDKN2A-AS1, CDO1, CDX1, CDX2, CDX4, CELF3, CELF5, CERS1, CERS4, CFAP276, CFAP43, CFAP90, CFAP97D1, CFD, CGNL1, CGREF1, CH25H, CHAD, CHAT, CHCT1, CHD5, CHDH,
CHGB, CHL1, CHN1, CHN2, CHP2, CHRD, CHRDL2, CHRM1, CHRM2, CHRM4, CHRNA2, CHRNA3, CHRNA7, CHRNB2, CHST1, CHST13, CHST6, CHST8, CHSY3, CIDEA, CILP2, CIMIP2C, CIMIP4, CITED1, CIZ1,
CLDN11, CLDN4, CLDN5, CLDN9, CLEC12A, CLEC14A, CLEC2L, CLEC4GP1, CLIC6, CLRN2, CLSTN2, CLUL1, CLVS2, CMKLR2, CMPK2, CMTM2, CNFN, CNGA3, CNIH3, CNKSR2, CNMD, CNN1, CNNM1, CNNM2, CNPY1,
CNR1, CNRIP1, CNTFR, CNTN2, CNTN4, CNTN5, CNTNAP5, COCH, COL11A1, COL12A1, COL14A1, COL15A1, COL19A1, COL1A1, COL21A1, COL23A1, COL24A1, COL25A1, COL2A1, COL4A3, COL4A4, COL5A1, COL6A5, COL9A2, COL9A3,
COLEC12, COLGALT2, COMP, CORO2B, COX4I2, COX6B2, CPAMD8, CPEB1, CPED1, CPLX1, CPLX3, CPN1, CPNE4, CPNE5, CPNE7, CPVL, CPXM1, CPXM2, CPZ, CR1, CR2, CRABP1, CRACDL, CREB3L1, CRH,
CRHBP, CRISPLD2, CRLF1, CRMP1, CRNKL1, CRTAC1, CRX, CRY2, CRYBA2, CSDC2, CSF3R, CSMD1, CSMD2, CSMD3, CSPG5, CST7, CTDSP2, CTNND2, CTSF, CTSV, CTXN2, CWH43, CXCL12, CXCL14, CXCR4,
CYFIP2, CYP1A1, CYP1B1, CYP24A1, CYP26A1, CYP26B1, CYP26C1, CYP2E1, CYP4A22, CYP4X1, CYP4Z1, CYP7A1, CYP8B1, CYS1, CYTIP, DAAM2, DAB1, DACH1, DACH2, DACT1, DACT2, DACT3, DAPK1, DAPK2, DBNDD1,
DBX1, DBX2, DCC, DCHS1, DCHS2, DCLK1, DCLK2, DCSTAMP, DCTN2, DDIT4L, DDX25, DEFA6, DEFB126, DEUP1, DGAT2, DGKG, DGKI, DGKK, DGKZ, DHH, DIO1, DIO3, DIPK1B, DIPK1C, DIRAS1,
DIRAS2, DKK2, DLG3, DLGAP1, DLK1, DLL4, DLX1, DLX4, DLX5, DMBT1, DMRT1, DMRT3, DMRTA2, DNAH2, DNAI2, DNAJC22, DNASE1L2, DNER, DNM1, DOC2A, DOC2GP, DOCK10, DOCK11, DOCK2, DOCK3,
DOK5, DOK6, DPF1, DPH1, DPP4, DPYS, DPYSL2, DPYSL4, DPYSL5, DRAXIN, DRC5, DRD2, DRD4, DRD5, DSCAML1, DTX1, DUOX2, DUOXA2, DUSP15, DUSP26, DUSP3, DYNLT5, E2F5, EBF1, EBF2,
EBF3, EBF4, ECEL1, ECEL1P2, ECRG4, EDIL3, EFCC1, EFNA2, EFNA3, EFNB3, EFR3B, EGFEM1P, EGFL6, EGFLAM, EGR2, EGR3, EGR4, EIF4E1B, EIF4E3, ELAPOR1, ELAPOR2, ELAVL2, ELAVL3, ELF3, ELMO1,
ELMOD1, ELN, ELOVL2, ELOVL3, EMID1, EMILIN1, EMILIN2, EMILIN3, EML5, EML6, EMX1, EMX2, EMX2OS, EN2, ENPEP, ENTREP2, EOMES, EPDR1, EPHA10, EPHA3, EPHA4, EPHA5, EPHA6, EPHA7, EPHA8,
EPHB1, EPHB6, EPHX3, EPHX4, EPO, EPX, ERBB4, ERICH1, ERICH3, ERICH5, ERN2, ESAM, ESM1, ESPL1, ESRRG, ESX1, ESYT3, ETNPPL, EVX1, F13A1, FA2H, FABP7, FADS6, FAIM2, FAM110B,
FAM120A2P, FAM124A, FAM131B, FAM133A, FAM13C, FAM162B, FAM163A, FAM174B, FAM181B, FAM184B, FAM3B, FAM43B, FAM47E-STBD1, FAM78A, FAM78B, FAM81A, FBLL1, FBLN5, FBN1, FBN3, FBP1, FBXL15, FBXL16, FBXL21P, FBXO39,
FCRL2, FERD3L, FEV, FEZF1, FEZF2, FFAR4, FGF1, FGF10, FGF14, FGF17, FGF18, FGF19, FGF2, FGF20, FGF23, FGF3, FGF4, FGF5, FGF9, FGR, FIGLA, FLJ16779, FLJ22184, FLJ44511, FLNC,
FLT1, FLT3, FLT4, FLVCR2, FMN2, FMO1, FNDC1, FNDC5, FNDC8, FOXA3, FOXB1, FOXB2, FOXC2, FOXD1, FOXD3, FOXD4, FOXD4L1, FOXE1, FOXE3, FOXF2, FOXG1, FOXI2, FOXI3, FOXL2, FOXL2NB,
FOXN4, FREM1, FREM2, FREM3, FRMD3, FRMPD1, FRY, FRZB, FSCN2, FSTL4, FTCDNL1, FUCA1, FUT9, FXYD6, FXYD6-FXYD2, FXYD7, FZD10, FZD3, GAB3, GABRA1, GABRA2, GABRA4, GABRB2, GABRB3, GABRD,
GABRG3, GABRQ, GAD1, GAD2, GADL1, GAK, GAL, GALNT10, GALNT13, GALNT15, GALNT16, GALNTL6, GALR1, GALR2, GALR3, GAP43, GAPDHS, GAREM2, GAS2, GASK1A, GATA2, GATA5, GATA6, GATM, GBX1,
GBX2, GCGR, GCM2, GDF1, GDF6, GDF7, GDNF, GDPD5, GFI1, GFPT2, GFRA1, GFRA2, GFRA4, GGT7, GH1, GHRH, GHSR, GIMAP8, GINS2, GIPC2, GJA3, GJA4, GJA5, GJC1, GJD2,
GJD4, GLDC, GLDN, GLIPR2, GLP1R, GLRA3, GLS2, GMNC, GMPPA, GMPR, GNA14, GNAO1, GNAO1-AS1, GNAT1, GNAZ, GNG4, GNG7, GNG8, GP5, GPC3, GPC5, GPC6, GPD1, GPM6A, GPNMB,
GPR101, GPR12, GPR149, GPR158, GPR162, GPR179, GPR25, GPR26, GPR27, GPR37, GPR37L1, GPR4, GPR50, GPR6, GPR62, GPR63, GPR83, GPR88, GPRC5B, GPRIN2, GPRIN3, GPT2, GRAP2, GREB1, GREM1,
GREM2, GRIA1, GRIA2, GRIA4, GRID1, GRID2, GRIK1, GRIK1-AS1, GRIK2, GRIK3, GRIK5, GRIN1, GRIN2A, GRIN2B, GRIN2C, GRIN2D, GRIN3A, GRIN3B, GRM1, GRM2, GRM3, GRM5, GRM6, GRM7, GRM8,
GRP, GSC, GSC2, GSG1L, GSX1, GSX2, GUCY1A1, GUCY1A2, GUCY2D, HAAO, HAMP, HAND1, HAND2, HAND2-AS1, HAO2, HAP1, HAPLN1, HAPLN3, HAPLN4, HAS1, HAS2, HAS2-AS1, HBA1, HBM, HCK,
HCN1, HCN4, HCRTR1, HCRTR2, HDAC5, HDAC9, HDC, HECW1, HECW2, HELB, HELT, HERC5, HES3, HES6, HES7, HHIP, HID1, HJV, HLF, HLX, HMGA1P7, HMGB3P1, HMX2, HMX3, HNF1B,
HNF4A, HOTTIP, HOXA13, HOXA2, HOXA3, HOXA6, HOXB13, HOXB2, HOXD1, HOXD12, HOXD13, HOXD3, HOXD8, HPCA, HPSE, HPSE2, HRH3, HRK, HS3ST3A1, HS3ST4, HS3ST6, HS6ST3, HSD11B2, HSF4, HSPA2,
HSPA7, HTR1A, HTR1B, HTR1E, HTR2C, HTR6, HTRA3, HUNK, ID4, IFITM5, IFNA14, IFNA2, IFNA21, IFNA22P, IFNA5, IFNA6, IFNB1, IGDCC3, IGDCC4, IGF1, IGF2, IGF2BP3, IGFBP2, IGFBP3, IGFBP5,
IGFL4, IGSF21, IGSF9B, IHH, IKZF1, IKZF3, IL10, IL10RA, IL11, IL13, IL17C, IL17RB, IL17RD, IL17REL, IL1R2, IL1RAPL2, IL22RA2, IL31, IL5, IL6R, ILDR2, INA, INPP4B, INPP5J, INSL5,
INSM1, INSM2, INSR, INSRR, INSYN1, INTS4P1, IQGAP2, IQSEC1, IQSEC2, IRF4, IRF8, IRS4, IRX4, ISL2, ISLR, ISLR2, ISM2, ITGA7, ITGA8, ITGA9, ITGAL, ITGB3, ITIH5, ITPKA, ITPRIPL1,
IVL, JAM2, JAM3, JPH3, JPH4, KAAG1, KANK3, KANK4, KAZN, KBTBD11, KCNA1, KCNA3, KCNA4, KCNA7, KCNB2, KCNC2, KCNC3, KCND2, KCND3, KCNE3, KCNE4, KCNF1, KCNG1, KCNG3, KCNG4,
KCNH1, KCNH2, KCNH3, KCNH4, KCNH7, KCNH8, KCNIP3, KCNJ10, KCNJ3, KCNJ4, KCNJ6, KCNJ8, KCNJ9, KCNK10, KCNK12, KCNK13, KCNK15, KCNK17, KCNK3, KCNK5, KCNK9, KCNMB4, KCNN1, KCNN2, KCNN3,
KCNQ1DN, KCNQ2, KCNQ3, KCNQ5, KCNS2, KCNS3, KCNV1, KCP, KCTD19, KCTD8, KDR, KEL, KHDRBS2, KIAA1217, KIAA1549, KIAA1755, KIF1A, KIF25, KIF26A, KIF5A, KIF5C, KIRREL2, KIRREL3, KIRREL3-AS3, KISS1R,
KIT, KL, KLF14, KLHDC7B, KLHL1, KLHL14, KLHL32, KLHL33, KLHL35, KLHL40, KLK4, KLRG2, KNDC1, KPLCE, KRT18P55, KRT222, KRT72, KRT73, KRTAP5-3, KRTAP5-5, KSR2, L1TD1, L3MBTL4, LAMA1, LAMA4,
LAMC3, LAMP5, LARGE1, LCE3A, LCE6A, LCN10, LCNL1, LDLRAD4, LEF1, LEMD1, LGI1, LGI2, LGI3, LGR5, LGR6, LHCGR, LHFPL3, LHFPL4, LHX1, LHX2, LHX3, LHX4, LHX5, LHX6, LHX8,
LHX9, LIMCH1, LIN28A, LIN28B, LIN7A, LINC00092, LINC00272, LINC00273, LINC00466, LINC00473, LINC00575, LINC01551, LINC02381, LINGO1, LINGO2, LKAAEAR1, LMF1, LMO1, LMOD1, LMTK1, LMTK3, LMX1A, LOC100126784, LOC100129620, LOC100130417,
LOC100132146, LOC100132891, LOC100287792, LOC100287846, LOC100499484, LOC100506178, LOC145845, LOC146513, LOC149950, LOC200726, LOC253573, LOC283731, LOC283856, LOC284395, LOC286189, LOC339166, LOC389033, LOC400548, LOC401463, LOC440461, LOC440896, LOC643802, LOC643923, LOC653486, LOC729911,
LONRF2, LONRF3, LPL, LRAT, LRCH2, LRFN2, LRFN5, LRP1B, LRP2, LRPAP1, LRRC10B, LRRC2, LRRC25, LRRC26, LRRC32, LRRC36, LRRC38, LRRC3B, LRRC4B, LRRC52, LRRC71, LRRC75A, LRRFIP1, LRRK2, LRRN1,
LRRN2, LRRN4CL, LRRTM1, LRRTM3, LRTM2, LSAMP, LTF, LTK, LUZP2, LVRN, LYSMD2, LZTS1, MACF1, MACROH2A2, MAD2L2, MADCAM1, MAFA, MAFB, MAL, MAN1A1, MAN1C1, MAP1A, MAP1B, MAP6, MAPK4,
MAPK8IP2, MAPRE2, MARCHF1, MARCHF11, MARK2P9, MASP1, MAST1, MAST3, MAST4, MAT1A, MATK, MCF2L, MCF2L-AS1, MCF2L2, MCHR1, MCHR2, MCOLN2, MCTP1, MDGA1, MDGA2, MEDAG, MEGF10, MEGF11, MEGF6, MEIOC,
MEIS3, MEOX2, METRNL, METTL21C, METTL24, MGA, MGARP, MGAT3, MGC12916, MGC45800, MIAT, MIER3, MINAR1, MIOX, MIR1179, MIR124-1, MIR124-2, MIR1244-2, MIR1244-3, MIR1247, MIR1253, MIR1257, MIR1258, MIR129-1, MIR129-2,
MIR137, MIR2276, MIR2682, MIR3131, MIR3185, MIR3621, MIR3648-1, MIR3663, MIR3665, MIR3687-1, MIR4281, MIR4314, MIR4321, MIR4325, MIR4488, MIR4526, MIR4634, MIR4666A, MIR4787, MIR4792, MIR4793, MIR548O2, MIR618, MIR663A, MIR663B,
MIR670, MIR9-1, MIR9-2, MIR9-2HG, MIR9-3, MIR920, MKX, MLC1, MLNR, MLXIPL, MLYCD, MMD2, MME, MMP11, MMP16, MMP23B, MMP24, MMP25, MND1, MOGAT1, MOGAT2, MOGAT3, MOS, MOV10L1, MOXD1,
MPEG1, MPL, MPPED1, MPPED2, MRAS, MRGPRX1, MSC, MSI1, MSMB, MSX1, MSX2, MSX2P1, MT1A, MT1B, MT1F, MT1G, MT1H, MT1JP, MT1M, MT3, MT4, MTCL3, MTMR7, MTNR1B, MYCL,
MYCN, MYCNOS, MYF6, MYH11, MYLK, MYLK4, MYO15B, MYO3A, MYO5A, MYOCD, MYOD1, MYRF, MYRIP, NAALAD2, NALF1, NAP1L3, NAT16, NBEA, NBPF1, NCAM1, NCAM2, NCAN, NCCRP1, NCMAP, NDNF,
NDRG2, NECAB1, NECAB2, NEFH, NEFL, NEFM, NEGR1, NELL1, NES, NETO1, NEURL1, NEUROD1, NEUROD2, NEUROG1, NEUROG2, NEUROG3, NFAM1, NFATC2, NFE2, NGB, NHERF4, NHLH1, NHLH2, NHSL2, NICOL1,
NID1, NID2, NIM1K, NINJ2, NKAIN1, NKAIN2, NKAIN3, NKAIN4, NKD2, NKX1-2, NKX2-1, NKX2-3, NKX2-4, NKX2-5, NKX2-6, NKX3-2, NKX6-1, NLRP6, NMBR, NMNAT2, NMRK2, NMU, NMUR1, NODAL, NOG,
NOL4, NOS1, NOS1AP, NOTO, NOTUM, NOVA1, NOVA2, NOXO1, NPAS1, NPAS3, NPAS4, NPBWR1, NPFFR1, NPHS2, NPNT, NPPB, NPPC, NPR1, NPR3, NPTXR, NPW, NPY, NPY1R, NPY2R, NPY4R,
NPY5R, NR2E1, NRCAM, NRG1, NRG2, NRG3, NRGN, NRIP3, NRN1, NRROS, NRXN1, NSUN7, NT5C1A, NT5M, NTF3, NTM, NTN1, NTRK3, NTSR2, NUP210, NUP210P1, NWD2, NXPH1, NXPH2, NXPH3,
NXPH4, OBSCN, OCA2, OCSTAMP, OLFM2, OLIG1, OLIG2, OLIG3, ONECUT2, ONECUT3, OPRD1, OPRK1, OR2F1, OR2F2, OR2K2, OR4D1, OR51Q1, OR5AK2, ORM1, ORM2, OSBP2, OSR1, OSR2, OTOP1, OTOP2,
OTOP3, OTP, OTX2, OTX2-AS1, OXGR1, OXR1, OXT, P2RX2, P2RY6, P3H2, PABPC4L, PADI2, PALM, PALM2AKAP2, PANX3, PAPLN, PAPPA, PAQR5, PAQR9, PARM1, PATL2, PAX3, PAX4, PAX5, PAX8,
PCDH10, PCDH17, PCDH18, PCDH19, PCDH8, PCDHAC1, PCDHB1, PCDHB6, PCDHGA10, PCDHGA11, PCDHGA2, PCDHGA5, PCDHGA6, PCDHGB3, PCDHGB6, PCSK1, PCSK2, PCSK6, PDE10A, PDE1A, PDE1C, PDE2A, PDE3A, PDE3B, PDE4A,
PDE4B, PDE4DIP, PDE8B, PDE9A, PDGFA, PDGFB, PDGFRA, PDGFRB, PDGFRL, PDIA2, PDK4, PDLIM3, PDX1, PDZD4, PDZRN3, PDZRN4, PEAK3, PELI2, PENK, PEPD, PERM1, PEX5L, PGA3, PGCKA1, PGGHG,
PGLYRP4, PGM5, PGR, PHACTR1, PHACTR3, PHF21B, PHF24, PHOX2A, PHOX2B, PHYHIP, PI3, PIANP, PIK3AP1, PIK3CD, PIP5K1B, PITX3, PIWIL1, PKD2L1, PKDCC, PKHD1L1, PKN1, PLA2G3, PLA2G4E, PLA2G7, PLAAT5,
PLAC9, PLAGL1, PLCB1, PLCG2, PLCL1, PLCXD3, PLD5, PLEKHD1, PLEKHG1, PLK5, PLLP, PLPP4, PLPPR1, PLPPR4, PLPPR5, PLXDC1, PLXDC2, PLXNA4, PMP22, PNMA2, PNMA3, PNMT, PNOC, PNPLA5, PODN,
PODXL, PODXL2, POMC, POMT1, PON1, POPDC1, POPDC1-AS1, POU3F1, POU3F2, POU3F3, POU4F1, POU4F2, POU4F3, POU6F2, PP12613, PPARG, PPFIA2, PPM1E, PPM1H, PPM1L, PPP1R16B, PPP1R1A, PPP1R36, PPP1R3G, PPP1R9A,
PPP2R2C, PRB1, PRDM12, PRDM13, PRDM14, PRDM6, PRECSIT, PRELID3A, PREX2, PRKAA2, PRKAG2, PRKAR2B, PRKCB, PRKCG, PRKCQ, PRKG1, PRLHR, PRLR, PRMT8, PRND, PROK2, PROKR1, PROKR2, PROM1, PROX1,
PROX2, PRPH, PRR15L, PRR16, PRR18, PRR29, PRR35, PRR5, PRRT2, PRRX1, PRRX2, PRSS1, PRSS33, PRTG, PRUNE2, PSD, PSD2, PSMA1, PTCH2, PTCHD1, PTCHD3, PTCHD4, PTGDR, PTGER2, PTGER3,
PTGES, PTGIS, PTH2, PTH2R, PTPN5, PTPRD, PTPRN, PTPRN2, PTPRO, PTPRR, PTPRS, PTPRT, PTPRVP, PTX3, PURG, PUS3, PVALB, PVALEF, PYDC1, PYGO1, PZP, PZP2P, QRFPR, QSOX2, RAB11FIP4,
RAB15, RAB39A, RAB3IL1, RAB6B, RAD51D, RAD51L3-RFFL, RAI2, RALB, RALYL, RAMP2, RAMP3, RAP1GAP, RARB, RARRES2, RASAL3, RASGEF1A, RASGEF1C, RASGRF1, RASGRF2, RASGRP1, RASGRP2, RASL10A, RASL12, RASSF4, RAX,
RBM20, RBP4, RBPJL, RBPMS2, RCAN2, RCSD1, RD3, RDH13, REEP1, RELN, REM1, RESP18, RET, RETN, RFX4, RFX6, RGCC, RGMA, RGS11, RGS6, RGS7, RGS7BP, RGS8, RGS9, RGS9BP,
RHBDL3, RIC3, RIIAD1, RIMKLA, RIMS1, RIMS4, RIPOR2, RLN3, RNF126P1, RNF144A, RNF150, RNF157, RNF175, RNF182, RNF186, ROBO1, ROBO2, ROBO3, ROPN1, ROPN1B, ROPN1L, ROR2, RORA, RPP25, RPRM,
RPRML, RPS6KA2, RRAGD, RRBP1, RSPO1, RSPO2, RSPO3, RSPO4, RSRC1, RTBDN, RTL5, RTN1, RTN4RL2, RUBCNL, RUNX1T1, RXFP3, RXRG, RYR1, RYR2, RYR3, S1PR1, SACS, SALL1, SALL2, SALL3,
SALL4, SAMD11, SARM1, SATB1, SATB2, SAXO4, SBK1, SCAMP5, SCARF2, SCGB1C1, SCGB3A1, SCML2, SCML4, SCN1B, SCN4B, SCN5A, SCN8A, SCNN1B, SCNN1G, SCRT1, SCTR, SCUBE1, SCUBE2, SCUBE3, SDK1,
SEC14L3, SELENOV, SEMA6A, SEMA6C, SEMA6D, SEPTIN3, SERTM1, SEZ6L, SFMBT2, SFRP1, SFRP2, SFRP4, SFRP5, SFTPC, SGCZ, SGK1, SGK2, SGPP2, SH3BP5, SH3GL2, SH3RF3, SHC2, SHC3, SHC4, SHD,
SHE, SHH, SHISA2, SHISA3, SHISA4, SHISA6, SHISA7, SHISA8, SHISA9, SHISAL2A, SHISAL2B, SHOX2, SIAH3, SIX6, SKAP1, SKAP2, SKOR1, SLAIN1, SLC10A4, SLC15A1, SLC16A10, SLC16A12, SLC16A8, SLC16A9, SLC17A6,
SLC17A7, SLC18A2, SLC18A3, SLC1A1, SLC1A2, SLC22A16, SLC22A17, SLC22A31, SLC24A2, SLC24A3, SLC24A4, SLC26A10P, SLC26A4, SLC26A5, SLC26A9, SLC27A2, SLC27A6, SLC2A9, SLC30A10, SLC30A2, SLC30A3, SLC32A1, SLC34A2, SLC35D3, SLC35F1,
SLC35F4, SLC36A2, SLC38A3, SLC38A8, SLC41A3, SLC44A5, SLC46A2, SLC47A1, SLC4A10, SLC4A5, SLC4A8, SLC51A, SLC52A1, SLC5A1, SLC5A10, SLC5A5, SLC5A7, SLC5A8, SLC60A1, SLC6A1, SLC6A13, SLC6A2, SLC6A20, SLC6A3, SLC6A4,
SLC6A5, SLC6A7, SLC7A10, SLC7A14, SLC9A2, SLC9A3, SLCO2A1, SLCO4A1, SLCO5A1, SLFN12L, SLFN14, SLIT1, SLIT2, SLITRK1, SLITRK3, SLITRK4, SLITRK5, SMAD9, SMIM24, SMO, SMOC2, SMPD3, SMTNL2, SNAI1, SNAP91,
SNCAIP, SNCB, SNED1, SNTA1, SNTB1, SNTG1, SNTG2, SNX16, SNX32, SOCS3, SOD3, SORBS2, SORBS3, SORCS1, SORCS2, SORCS3, SOST, SOSTDC1, SOWAHA, SOX1, SOX11, SOX14, SOX17, SOX21, SOX5,
SOX8, SP5, SP6, SP7, SP8, SP9, SPAG6, SPATA13, SPATA9, SPATS1, SPECC1, SPEF1, SPHKAP, SPIB, SPNS2, SPOCK2, SPON1, SPRR2G, SPSB4, SPTBN4, SPZ1, SRD5A2, SRMS, SRRM4, SRSF12,
SRY, SSTR1, SSTR2, SSTR3, SSTR4, ST14, ST6GAL2, ST6GALNAC5, ST8SIA1, ST8SIA2, ST8SIA3, ST8SIA4, ST8SIA5, STAC, STAC2, STAR, STARD9, STC1, STK3, STK32B, STMN2, STMN3, STRC, STRIP2, STX1B,
STXBP5L, STXBP6, SULT1C2, SULT4A1, SUSD4, SUSD5, SV2A, SV2B, SV2C, SVEP1, SYBU, SYCN, SYCP1, SYMPK, SYN3, SYNDIG1, SYNDIG1L, SYNE1, SYNGR3, SYNM, SYNPR, SYPL2, SYT1, SYT10, SYT13,
SYT14, SYT15, SYT17, SYT2, SYT3, SYT5, SYT6, TAAR6, TAC1, TAC3, TAC4, TACC1, TACR1, TACR3, TAFA4, TAFA5, TAL1, TAMALIN, TANGO2, TAS2R42, TAS2R7, TBATA, TBC1D1, TBC1D30, TBR1,
TBX2, TBX20, TBX21, TBX3, TBX4, TBX5, TBXA2R, TBXT, TCAP, TCEAL5, TCF15, TCF21, TCF23, TCF24, TCHH, TCHHL1, TDH, TDRD10, TEF, TEKT1, TEKT3, TESC, TET1, TEX15, TFAP2B,
TFAP2D, TFAP2E, TG, THBS4, THEMIS, THPO, THRA, THY1, TIGD4, TINCR, TLCD3B, TLL1, TLR2, TLX1, TLX1NB, TLX2, TLX3, TMEM121B, TMEM132E-DT, TMEM266, VXN
